GO term: carbohydrate binding
Species: Bos taurus
Database: Gene Ontology annotations
Description: Binding to a carbohydrate, which includes monosaccharides, oligosaccharides and polysaccharides as well as substances derived from monosaccharides by reduction of the carbonyl group (alditols), by oxidation of one or more hydroxy groups to afford the corresponding aldehydes, ketones, or carboxylic acids, or by replacement of one or more hydroxy group(s) by a hydrogen atom. Cyclitols are generally not regarded as carbohydrates.
Identifier: GO:0030246
Synonyms: sugar binding
Parent terms: is a binding
Child terms with annotated genes: polysaccharide binding (17); monosaccharide binding (49); oligosaccharide binding (12); calcium-dependent carbohydrate binding (1)
Aspect: molecular function
Evidence codes: IBA biological aspect of ancestor; IEA electronic annotation; ISS sequence or structural similarity; TAS traceable author statement

Genes annotated directly (5):
- ANXA4 (annexin A4): enables, TAS PMID:9545337
- CLEC6A (C-type lectin domain containing 6A): enables, ISS; IBA
- LGALS9 (galectin 9): enables, IEA; ISS; IBA
- LOC101904377 (beta-glucuronidase-like): enables, IBA
- ZP3 (zona pellucida glycoprotein 3): enables, ISS

Genes annotated directly: enables, IEA (148):
- ADGRL3 (adhesion G protein-coupled receptor L3)
- MAN2A2 (mannosidase alpha class 2A member 2)
- GAA (alpha glucosidase)
- LMAN1 (lectin, mannose binding 1)
- LOC107132586 (epididymis-specific alpha-mannosidase-like)
- LGALS8 (galectin 8)
- CLEC10A (C-type lectin domain containing 10A)
- LMAN1L (lectin, mannose binding 1 like)
- SELP (selectin P)
- ADGRL1 (adhesion G protein-coupled receptor L1)
- GALM (galactose mutarotase)
- ATRNL1 (attractin like 1)
- REG4 (regenerating family member 4)
- GALNT16 (polypeptide N-acetylgalactosaminyltransferase 16)
- ASGR1 (asialoglycoprotein receptor 1)
- CD248 (CD248 molecule)
- GALNT3 (polypeptide N-acetylgalactosaminyltransferase 3)
- GALNT6 (polypeptide N-acetylgalactosaminyltransferase 6)
- COL9A1 (collagen type IX alpha 1 chain)
- LOC100848575 (killer cell lectin-like receptor subfamily E member 1)
- CNTN1 (contactin 1)
- LOC515276 (placental protein 13-like)
- KLRK1 (killer cell lectin like receptor K1)
- DGCR2 (DiGeorge syndrome critical region gene 2)
- CLEC2L (C-type lectin domain family 2 member L)
- GALNT14 (polypeptide N-acetylgalactosaminyltransferase 14)
- FAM3D (FAM3 metabolism regulating signaling molecule D)
- E1BEZ9
- EPM2A (EPM2A glucan phosphatase, laforin)
- LOC618565 (natural killer cells antigen CD94)
- POMGNT1 (protein O-linked mannose N-acetylglucosaminyltransferase 1 (beta 1,2-))
- FAM3A (FAM3 metabolism regulating signaling molecule A)
- MAN2B1 (mannosidase alpha class 2B member 1)
- SFTPA1 (surfactant protein A1)
- A0A3Q1LZB3
- CLEC9A (C-type lectin domain containing 9A)
- CLEC2D (C-type lectin domain family 2 member D)
- MAN2A1 (mannosidase alpha class 2A member 1)
- LOC781835 (epididymis-specific alpha-mannosidase)
- CRYBG2 (crystallin beta-gamma domain containing 2)
- MAN2C1 (mannosidase alpha class 2C member 1)
- LGALS7 (galectin 7)
- SELL (selectin L)
- EMC7 (ER membrane protein complex subunit 7)
- KLRD1 (killer cell lectin-like receptor subfamily D, member 1)
- GALNT2 (polypeptide N-acetylgalactosaminyltransferase 2)
- GANC (glucosidase alpha, neutral C)
- LOC100847268 (C-type lectin domain family 2 member A)
- ERLEC1 (endoplasmic reticulum lectin 1)
- GALNT10 (polypeptide N-acetylgalactosaminyltransferase 10)
- CLEC12B (C-type lectin domain family 12 member B)
- NCAN (neurocan)
- CNTN2 (contactin 2)
- MRC1 (mannose receptor C-type 1)
- MRC2 (mannose receptor C-type 2)
- REG3G (regenerating islet-derived 3 gamma)
- LOC100847738 (NKG2-A/NKG2-B type II integral membrane protein-like)
- FREM1 (FRAS1 related extracellular matrix 1)
- DCDC1 (doublecortin domain containing 1)
- CD72 (CD72 molecule)
- MAB21L2 (mab-21 like 2)
- GFPT1 (glutamine--fructose-6-phosphate transaminase 1)
- A0A3Q1MBI9
- LOC515570 (BOS complex subunit NOMO1)
- GALNT8 (polypeptide N-acetylgalactosaminyltransferase 8)
- GANAB (glucosidase II alpha subunit)
- CHODL (chondrolectin)
- GALNT13 (polypeptide N-acetylgalactosaminyltransferase 13)
- CD69 (CD69 molecule)
- GALNT15 (polypeptide N-acetylgalactosaminyltransferase 15)
- LOC101905403 (killer cell lectin-like receptor subfamily I member 1)
- CRYBG1 (crystallin beta-gamma domain containing 1)
- KLRF2 (killer cell lectin like receptor F2)
- OLR1 (oxidized low density lipoprotein receptor 1)
- LMAN2L (lectin, mannose binding 2 like)
- GALNT9 (polypeptide N-acetylgalactosaminyltransferase 9)
- CD93 (CD93 molecule)
- CLEC5A (C-type lectin domain containing 5A)
- LOC509972 (C-type lectin domain family 2 member D11-like)
- GALNT12 (polypeptide N-acetylgalactosaminyltransferase 12)
- CLEC14A (C-type lectin domain containing 14A)
- CLEC11A (C-type lectin domain containing 11A)
- CLEC12A (C-type lectin domain family 12 member A)
- LGALS12 (galectin 12)
- CD34 (CD34 molecule)
- LOC784451 (C-type lectin domain family 2 member H)
- KLRG2 (killer cell lectin like receptor G2)
- PKD1 (polycystin 1, transient receptor potential channel interacting)
- CLEC2B (C-type lectin domain family 2, member B)
- GALNTL6 (polypeptide N-acetylgalactosaminyltransferase like 6)
- LOC617374 (proteoglycan 3)
- MGAM (maltase-glucoamylase)
- STBD1 (starch binding domain 1)
- LOC617565 (LINE-1 retrotransposable element ORF2 protein)
- KLRC1 (killer cell lectin-like receptor subfamily C, member 1)
- CEMIP (cell migration inducing hyaluronidase 1)
- SI (sucrase-isomaltase)
- KLRG1 (killer cell lectin like receptor G1)
- LY75 (lymphocyte antigen 75)
- NKG2A (NKG2-A/NKG2-B type II integral membrane protein-like)
- BCAN (brevican)
- A0ABI0NN60
- GALNT7 (polypeptide N-acetylgalactosaminyltransferase 7)
- GPCPD1 (glycerophosphocholine phosphodiesterase 1)
- LGALS7B (lectin, galactoside-binding, soluble, 7B)
- KRT1 (keratin 1)
- LGALS1 (galectin 1)
- KLRB1 (killer cell lectin like receptor B1)
- NKG2C (NKG2C protein)
- EVA1C (eva-1 homolog C)
- LOC783660 (proteoglycan 3)
- CLEC19A (C-type lectin domain containing 19A)
- ASGR2 (asialoglycoprotein receptor 2)
- CL43 (collectin-43)
- COLEC10 (collectin subfamily member 10)
- G3X7N3
- ADGRL2 (adhesion G protein-coupled receptor L2)
- CRYBG3 (crystallin beta-gamma domain containing 3)
- GALNT11 (polypeptide N-acetylgalactosaminyltransferase 11)
- LGALS3 (galectin 3)
- A0A3Q1LPB4
- EMCN (endomucin)
- ATRN (attractin)
- LOC528518 (epididymis-specific alpha-mannosidase-like)
- KLRF1 (killer cell lectin like receptor F1)
- KLRJ1 (killer cell lectin-like receptor family J member 1)
- LOC513869 (NKG2-A/NKG2-B type II integral membrane protein)
- LOC532207 (epididymis-specific alpha-mannosidase-like)
- LOC523503 (epididymis-specific alpha-mannosidase)
- CLECL1 (C-type lectin like 1)
- LOC100336869 (NKG2-A/NKG2-B type II integral membrane protein)
- GALNT17 (polypeptide N-acetylgalactosaminyltransferase 17)
- CLEC7A (C-type lectin domain containing 7A)
- ZG16 (zymogen granule protein 16)
- MLEC (malectin)
- OS9 (OS9 endoplasmic reticulum lectin)
- MBL1 (mannose binding lectin 1)
- CLEC1B (C-type lectin domain family 1 member B)
- CEMIP2 (cell migration inducing hyaluronidase 2)
- GALNT18 (polypeptide N-acetylgalactosaminyltransferase 18)
- LOC781990 (proteoglycan 3-like)
- LAYN (layilin)
- GALNT5 (polypeptide N-acetylgalactosaminyltransferase 5)
- LMAN2 (lectin, mannose binding 2)
- ACAN (aggrecan)
- FAM3B (FAM3 metabolism regulating signaling molecule B)
- PTPRB (protein tyrosine phosphatase receptor type B)
- CD209 (CD209 molecule)

Genes annotated directly: enables, IEA; IBA (4):
- GRIFIN (galectin-related inter-fiber protein)
- LGALS2 (galectin 2)
- LGALS4 (galectin 4)
- LGALSL (galectin like)

Genes annotated directly: enables, IBA; IEA (7):
CD207 CLEC4A CLEC4D CLEC4E CLEC4F CLEC4G FCER2

Further genes annotated to more specific terms (58):
A0A3Q1M229, ALDOB, ALPK1, BOLA-DRA, CHID1, CLN5, COLEC11, EGLN1, EGLN2, EGLN3, ENDOU, ENG, ENPP1, ENPP2, FBP1, FUOM, G3N3R4, G6PD, GALK1, GCK, GPI, HK1, HK2, HK3, HKDC1,
IGF2R, KHK, LOC508016, LOC538810, LOC618581, LOXL2, MBL2, OGFOD1, OGFOD2, OGFOD3, P3H1, P3H2, P3H3, P4HA1, P4HA2, P4HA3, P4HTM, PFKL, PLOD1, PLOD2, PLOD3, PPP1R3A, PPP1R3B, PPP1R3C, PPP1R3F,
PPP1R3G, PRG4, PTX3, SELE, SLC2A3, SLC2A5, SLC2A8, VTN
